Organism: Homo sapiens
Source: Rat Genome Database disease ontology annotations
Evidence codes: IAGP association of genotype and phenotype

Genes annotated directly (1):
- COQ2 (coenzyme Q2, polyprenyltransferase): IAGP from ClinVar; IAGP from OMIM; IAGP from ClinVar PMID:17576681; 4 more

Disease: Multiple System Atrophy (MSA) with Orthostatic Hypotension
Identifier: DOID:9007501
Parent terms: is a multiple system atrophy
